# regulation of cell adhesion mediated by integrin

Organism: Homo sapiens
Source: Gene Ontology annotations
Aspect: biological process
Evidence codes: IBA biological aspect of ancestor; IDA direct assay; IEA electronic annotation; IMP mutant phenotype; ISS sequence or structural similarity; TAS traceable author statement

Any process that modulates the frequency, rate, or extent of cell adhesion mediated by integrin.

Genes annotated directly (7):
- PLAU (plasminogen activator, urokinase): involved in, IDA PMID:8837777; IBA
- LYN (LYN proto-oncogene, Src family tyrosine kinase): involved in, IMP PMID:18802065
- EPHA8 (EPH receptor A8): involved in, ISS; IEA
- ITGB1BP1 (integrin subunit beta 1 binding protein 1): involved in, ISS; IEA
- TESC (tescalcin): involved in, IMP PMID:17717601; IBA
- LPXN (leupaxin): involved in, IEA
- PIK3CG (phosphatidylinositol-4,5-bisphosphate 3-kinase catalytic subunit gamma): involved in, TAS PMID:18278175

Further genes annotated to more specific terms (38):
- ACER2 (alkaline ceramidase 2)
- ADA (adenosine deaminase)
- ADAM9 (ADAM metallopeptidase domain 9)
- CCL21 (C-C motif chemokine ligand 21)
- CCL5 (C-C motif chemokine ligand 5)
- CD3E (CD3 epsilon subunit of T-cell receptor complex)
- CIB1 (calcium and integrin binding 1)
- CXCL13 (C-X-C motif chemokine ligand 13)
- CYP1B1 (cytochrome P450 family 1 subfamily B member 1)
- DPP4 (dipeptidyl peptidase 4)
- EFNA1 (ephrin A1)
- EPHA2 (EPH receptor A2)
- FERMT1 (FERM domain containing kindlin 1)
- FERMT3 (FERM domain containing kindlin 3)
- FOXC2 (forkhead box C2)
- HRG (histidine rich glycoprotein)
- ITGB3 (integrin subunit beta 3)
- JAM3 (junctional adhesion molecule 3)
- LIF (LIF interleukin 6 family cytokine)
- MUC1 (mucin 1, cell surface associated)
- NCKAP1L (NCK associated protein 1 like)
- NEXMIF (neurite extension and migration factor)
- P2RY12 (purinergic receptor P2Y12)
- PDE3B (phosphodiesterase 3B)
- PIEZO1 (piezo type mechanosensitive ion channel component 1 (Er blood group))
- PODXL (podocalyxin like)
- PTK2 (protein tyrosine kinase 2)
- PTPN11 (protein tyrosine phosphatase non-receptor type 11)
- RAC3 (Rac family small GTPase 3)
- RET (ret proto-oncogene)
- SERPINE1 (serpin family E member 1)
- SFRP2 (secreted frizzled related protein 2)
- SKAP1 (src kinase associated phosphoprotein 1)
- SNAI2 (snail family transcriptional repressor 2)
- SWAP70 (switching B cell complex subunit SWAP70)
- SYK (spleen associated tyrosine kinase)
- TGFB2 (transforming growth factor beta 2)
- WNK1 (WNK lysine deficient protein kinase 1)

Identifier: GO:0033628
Synonyms: regulation of cell adhesion mediated by integrin complex
Parent terms: is a regulation of cell adhesion
Regulates: regulates cell adhesion mediated by integrin
Child terms with annotated genes: negative regulation of cell adhesion mediated by integrin (15); positive regulation of cell adhesion mediated by integrin (21); regulation of cell-cell adhesion mediated by integrin (12)
